peroxisome biogenesis disorder 4B
Homo sapiens, Alliance of Genome Resources disease annotations

A peroxisomal biogenesis disorder that is characterized by the overlapping phenotypes of neonatal adrenoleukodystrophy and infantile Refsum disease and that has material basis in homozygous or compound heterozygous mutation in the PEX6 gene on chromosome 6p21.1, or overexpression of a heterozygous mutation in PEX6 due to allelic expression imbalance resulting from a polymorphism on the mutant allele in the PEX6 3-prime UTR.

Identifier: DOID:0081433
Synonyms: PBD4B; SCABD1; spinocerebellar ataxia with blindness and deafness 1
Parent terms: is a autosomal dominant disease; is a autosomal recessive disease; is a peroxisomal biogenesis disorder
Evidence codes: IAGP association of genotype and phenotype

Associated genes (1):
- PEX6 (peroxisomal biogenesis factor 6): implicated, IAGP
